# organelle fusion

Organism: Homo sapiens
Source: miEAA, miRPathDB GO Biological process mature

microRNAs (8):
hsa-miR-1-3p, hsa-miR-148a-3p, hsa-miR-30a-5p, hsa-miR-4750-3p, hsa-miR-9-5p, hsa-miR-4256, hsa-miR-5587-3p, hsa-miR-34a-5p
